Factor: GMEB1 (glucocorticoid modulatory element binding protein 1)
Species: Homo sapiens
Database: ChIP-Atlas target genes
Method: ChIP-seq peaks within 5 kb of the transcription start site, averaged over public experiments; at most 1,000 genes are listed

Genes ranked by mean peak score (1000):
SF3B6, FAM228B, API5, RTF2, LOC101928764, WDR45B, MOB4, FOXJ3, AHCYL1, CDC42, ORC5, EXOC6B, UBB, ZNF571, ZNF540, EIF4A3, FIGNL1, RANBP2, FASTKD1, EOLA2, SPHK2, RPL18, SACK1E, UBE2Q1, CSTF1,
AURKA, RTRAF, ZNF547, TRAPPC2B, RPL9, LIAS, RNASEH2A, PRDX2, TAMM41, DYNC2LI1, THRAP3, CYCS, ALKBH3, MCAT, ZNF628, NDC80, METTL4, VPS37A, CNOT7, PRMT9, ZNF417, ATXN2L, ARL8B, GUF1, PAPOLA,
MRFAP1, PBRM1, GNL3, PSMA1, NRBF2, TMEM250, CTDP1, EOLA1, SPOP, GMPPB, AMIGO3, CCDC138, PSMC5, FTSJ3, PPP1R21, COX19, BUB1B, OPA3, BCAS2, IMPDH2, AK2, PNPLA8, TRIM33, YTHDC1, COQ9,
CIAPIN1, ARIH1, RNF34, CCNL1, RAB10, UBE3C, PHF6, DYNC2I2, TMEM161B, GTF2IRD2B, ZNF565, ZNF146, ING3, RPS3, LOC102724594, U2AF1, HCN3, CLK2, NDUFC2-KCTD14, NDUFC2, TRMT10A, MTTP, CLCN3, NAF1, ZNF548,
USP36, ARB2A, IFT52, FOSB, LRIG2, TXNDC9, EIF5B, PNPLA6, KDM8, SPAST, PEX10, RPL14, PUS7L, IRAK4, PPIL4, CDK13, RPS13, PACRGL, HILPDA, METTL15, KIF18A, LYSMD3, S100A13, CHTOP, PRRC2C,
RHBDD1, CBARP, ATP5F1D, HINT3, LENG8, SSU72, ATP5PO, SUMO2, SRRM2, ZNF587, LUC7L2, NDUFAF6, UBC, APPBP2, EXO1, ZNF292, KXD1, RPS3A, CLPB, MFN2, TEX14, RAD51C, R3HDM2, INHBC, YTHDC2,
MZT1, BORA, ZFYVE19, DNAJC17, PPP1R12C, TNFRSF12A, THOC6, HCFC1R1, NUDT15, MRPS28, UBAP2L, TIPRL, LTAP1, DPH2, B4GALT2, ATP6V0B, KIF2C, PPP4R3A, TMEM41A, C5orf15, ATRN, MKRN2OS, MKRN2, OXSM, NGLY1,
WDR33, DHX15, RABGEF1, DDX49, COPE, FHIP1B, CNGA4, DNAJA2, ZNF764, LYPLAL1, PCOTH, MIPEP, MTIF3, RBSN, TCFL5, CEP78, NUS1, SCLT1, C4orf33, RAB6A, TMEM248, GTF2IRD2, SNX12, ZNF17, RTL10,
GNB1L, SNRPG, TMEM167B, ZNF791, ZNF490, RPL22, EDF1, KICS2, ZAR1L, BRCA2, TVP23B, ZNF891, ZNF10, PSPH, CCT6A, VAPB, NMRAL1, HMOX2, ZDHHC5, MRPS23, LOC100287896, LIPT2, IBA57, LYRM1, DCUN1D3,
CBR4, ZNF584, TTC13, CCDC7, GOLGA5, MBTPS1, ZNF76, KRI1, CDKN2D, YME1L1, RFC4, C5orf24, KIF15, KIAA1143, DYNC2H1, WARS2, EIF3A, RPL3, NUP58, EPRS1, ANKRD42, MIS18BP1, ILF3, HNRNPU, CHMP1B,
TCP1, MRPL18, ZNF74, DIABLO, MAX, MTO1, NRF1, PPP1R12B, RBM18, MRRF, TRAPPC3, SMAP2, FKBP1A, PPP1R15B, CLINT1, ZNF185, PSMB5, CACYBP, RABAC1, SRSF1, DAZAP1, EIF1, SYNCRIP, GNB1, UBE2V2,
SDHAF2, CPSF7, SLC27A4, FOXK2, OXSR1, MCM10, CLUH, HEXIM1, MRPL40, HIRA, BRPF1, YJU2B, TRNT1, RPL17-C18orf32, RPL17, C18orf32, IFT140, CRAMP1, MATCAP1, STARD3NL, URB2, TAF5L, ASCC3, TBC1D32, MAN1B1,
IRF3, BCL2L12, PCNA, ANKRD39, HACE1, MRPL35, IMMT, ZSWIM8, CHCHD1, NDUFS6, MRPL36, NARS2, AP1G1, TM2D3, GINS4, TBCEL-TECTA, TBCEL, NSMCE3, HIRIP3, ICE2, NDUFAF5, ESF1, C2orf69, AMZ2, ADSS2,
ZSWIM7, TTC19, CYB5R4, ZNF184, KLF13, SEC61B, ALG2, UBE2S, USP37, CNOT9, LIMA1, CCNH, RPL5, VPS28, UNK, H3-3B, USP32, MRFAP1L1, FTSJ1, BAX, PEAK1, HMG20A, RBM7, C11orf71, FBXO30,
RNF11, SUPT6H, SDF2, ETV3, LEKR1, TMEM175, GAK, ASCC1, ANAPC16, CDC73, SMIM14, PSMG3, STK25, RAB5A, EFHB, LZTR1, CNOT10, NDUFV2, RPIA, ZSWIM9, LIG1, PPP3R1, PPP1R8, RACGAP1, ATR,
TMED5, CCDC18, ZNF419, ZBTB35, SEC22C, NKTR, SHPRH, AGGF1, THYN1, ACAD8, SF3B2, GAL3ST3, CCNL2, FMC1-LUC7L2, FMC1, WDR89, KRR1, NOC4L, DDX51, IFT172, DOT1L, CALCOCO1, ZSCAN32, ZNF174, DYRK3,
SNX17, EIF2B4, CASC3, RBM3, PCNX4, TIMM21, FBXO15, WDR54, C2orf81, PRRT2, PAGR1, MVP, SPTY2D1, RPL21, RNF187, PABPC1, NR6A1, SOS1, RPA2, KHDC4, CEP43, KTI12, ADSS1, LAS1L, XPOT,
NDUFV1, ZBTB2, MBD3, BIRC6, RPP14, HTD2, TFPT, PRPF31, CCAR1, TARDBP, SMURF1, NSRP1, IFRD2, SLC25A3, ZNF668, ZNF646, SLC25A40, DBF4, MTRR, FASTKD3, MAP3K2, ZNF56P, ZNF644, UBE2N, GRHPR,
SLC35A4, APBB3, KIFC1, EMSY, POT1, LMBRD1, PIAS1, FAM193A, PUM2, WSB1, ESYT2, DMAC1, RPL22L1, ZNF48, SEPTIN1, MYL11, TPRA1, MCM2, CAMTA2, NCOA5, NBN, FAM168B, MED4, NMNAT1, LZIC,
SAXO2, EFL1, PTDSS2, ATF1, RBM22, SCAP, B3GALNT2, ZMAT5, UQCR10, USP42, RBM6, GPAT4, ESPL1, SRSF6, CCP110, RBKS, BABAM2, NFKBID, HCST, CDK5RAP2, POM121, RPUSD1, CHTF18, MAGEB4, MAGEB1,
HNRNPA0, TRMT2A, RANBP1, RPS5, SYT11, GON4L, RAB5IF, COPS8, GLG1, OGDH, DNAJA3, UBXN2B, PRPF3, ZNF248, ADIPOR2, SRCAP, LOC730183, MARCHF5, CPEB3, SNX13, RNF32, CXXC1, CHD2, NEK1, CCDC174,
NUP153, XRRA1, SPCS2, ERI1, ZNF582, SHCBP1, PDZD8, UBAP1, USP28, VHL, DNAJC11, PHIP, UVSSA, MPHOSPH8, STK11, CLASP2, AP5Z1, TBC1D22A, ING5, PINX1, UBXN4, LOC100289561, WDTC1, TMEM214, BCL2L13,
GMCL1, ANAPC10, ABCE1, XRCC6, DESI1, SIRT2, NFKBIB, CSRNP2, ZNF781, TM9SF4, CELF1, SEC31A, TSPAN10, NPLOC4, RUBCN, BCL7B, AP2A2, CAND1, NCAPH, SERINC3, USP4, USP31, WRNIP1, MYLK4, EIF4H,
ARK2N, CCDC107, MCMBP, ZKSCAN2, THAP4, ATG4B, CEP83, VAPA, ARL13B, VRK1, PGPEP1, ASPSCR1, WDR81, CUL9, BDP1, LSM12, G6PC3, RALGAPA2, UBE2D2, PGAP2, ESCO2, MAML1, ZNF747, ZFYVE28, CFAP99,
PTGES3, CDK5RAP3, SACM1L, MRPS17, VPS33A, SLX1B, SLX1A, BOLA2B, BOLA2, SNX3, CNOT2, ZNHIT2, FAU, METTL25B, ISG20L2, CAMLG, HNRNPF, MSMO1, ELF2, TSC1, GFI1B, CNOT8, BTBD9, NDUFAB1, GPSM3,
BOLA2-SMG1P6, SINHCAF, SGF29, RPS26, ATP13A2, TJAP1, UBE2H, TEX261, YTHDF1, RNF126, AARS2, ZNF41, UBA52, BTRC, HDAC6, FAM162A, MIX23, FBL, PIGU, GARS1, RAD51, BCKDK, ZSCAN25, BAG6, APOM,
PNRC1, EXOC4, TMEM131, REXO4, ADAMTS13, ACTR5, DTWD2, DNAJC5, TRMO, ZNF432, ZBTB37, BSG, ZNF337, KBTBD3, AASDHPPT, BLOC1S4, C1orf159, CC2D1A, BRME1, CREBBP, PDPR, DDX41, MLLT10, MRPS18B, NUF2,
ZNF451, GXYLT1, RNF19A, LRP6, SIVA1, PPP2CA, ACBD6, PPP6C, BIRC2, ABCB10, SPRYD4, BLTP2, UBE2O, AANAT, POLD1, RAF1, XYLB, CASP8AP2, C1GALT1C1, FBXO4, RELL2, HDAC3, ANAPC11, ALYREF, WHR1,
DXO, VPS18, C1orf174, CHD1, ZNF189, MRPL50, ZNF26, UGDH, PTCD1, CPSF4, HGS, ARL16, UTP15, ANKRA2, RFC2, TSC2, NTHL1, DNAJC16, CASP9, SS18L1, PSMA7, BCL2L1, ZNF140, PRKCSH, ODAD3,
MAP1LC3B, FBXO31, PPIG, TSC22D2, MZF1, CMTR2, CCDC150, ENO1, TSN, DDX3X, ZFAND2B, RNMT, MIMS1, UCHL5, RO60, IFT56, ATP6V0A1, ZBTB33, CTCF, RER1, PEX3, MORN1, HDAC4, ADAT2, ATP6AP2,
PEX26, VCPKMT, RTF1, CLBA1, MTFP1, GBE1, SEM1, COA3, CNTD1, CALR3, C19orf44, ISL2, ZNF586, TSNAX, KCTD18, CALM2, MAD2L1, PSMD8, L2HGDH, DMAC2L, TSACC, CCT3, TAF11, ANKS1A, SRSF4,
MATN1, HTT, SSBP1, ATP6V0D1, AGRP, MCM7, AP4M1, MIGA1, MPHOSPH6, PCM1, SAP30BP, RECQL5, ARFGEF2, ATAD5, CHMP4B, TIGD2, SKIC2, NELFE, PPP1CB, MED30, ZNHIT3, SLC4A2, CDK5, LCLAT1, PDCD5,
GID4, ATPAF2, GZF1, MVK, SLC27A5, PREPL, CAMKMT, PRRC2A, AIF1, IST1, FBXL19, PPP1R3E, TSSC4, SAMD4B, RBM12, CPNE1, PLD6, CDKN2AIP, KLHL12, PMS1, ORMDL1, PTS, TAF8, CCND3, PDE7A,
TMEM170B, KDM5B, ARL14EP, MAD2L1BP, GTPBP2, HIGD1A, CRNKL1, CFAP61, ACKR2, ZFAND5, LARP1, MRPL45, PGK1, NAPA, ESCO1, DCAF1, ITGB3BP, EFCAB7, SUGT1, SDR39U1, MRNIP, YIPF6, RABL3, MTRNR2L1, GTF2E1,
SSR3, C7orf25, MSH6, RDH14, RPS19, RNF220, ZGPAT, ARFRP1, SRRM1, RRM1, FAM187A, EFTUD2, DNAAF19, PHF1, EIF3D, C10orf95, BLM, TMEM69, GPBP1L1, TSTD2, NCBP1, LMLN, DRC9, PITPNA, TBC1D5,
NACA, TERF2, TMEM14B, CAPN15, NARS1, DYNC1H1, HOMER1, RAB11B, DDX23, THNSL1, TTK, PARD6A, ACD, KIF22, WDR53, FBXO45, NSUN6, ARL5B, AUNIP, RAB11FIP3, TBL3, HMGCR, EFR3A, ATP5MC1, ZNF549,
MED26, MTF2, RALBP1, PSKH1, UBE2T, SOCS7, SLC35A5, ATG3, ZNF782, CYP51A1, UQCRFS1, MAP3K7CL, CCT8, CTR9, ZSCAN22, PFKFB1, APEX2, EDC3, POLR3H, POMZP3, ADAM17, GMEB2, PURB, TBL2, SPG21,
SFSWAP, WDR4, COQ7, PPP4R2, PDHA1, MTLN, DHRS13, GUK1, FANCD2, ALG6, ZNF460, TRPC4AP, METTL26, ENTPD4, BRWD1, RPLP2, PIDD1, SPAG5, RPS11, MAPK8, SNAPC3, PRPF40A, ARL6IP6, GAN, PET117,
KAT14, N4BP2L2, PPM1E, UPF1, TRIM27, SNX19, ZBTB45, STYX, PHYKPL, SULT1A4, SULT1A3, RPS15, RNH1, ETNK1, RNF166, CTU2, LAP3, APEH, CCDC90B, SERP1, EIF2A, MPC1, ERLIN1, DCTN4, SNRPD1,
CSTF2, KAT7, UNC79, BTBD7, POLR3B, WNK1, CCDC116, COQ10B, GTF2H5, FASTKD4, SRSF3, SHQ1, FYTTD1, RAB7A, TIMM17B, PQBP1, STIL, MDN1, TRIM39-RPP21, TRIM39, DDX19A, PPP1R11, BANP, SH3YL1, ACP1
